Cell type: Hla-drapos cells, Tibial articular cartilages
Species: Homo sapiens
Database: singleCellBase
Papers: Synovial cell cross-talk with cartilage plays a major role in the pathogenesis of osteoarthritis
Tissue: Tibial articular cartilages

Markers, PMID 32616761 (1):
- HLA-DRA (major histocompatibility complex, class II, DR alpha)
